Organism: Sus scrofa
Source: Gene Ontology annotations
Aspect: biological process
Evidence codes: IBA biological aspect of ancestor

Genes annotated directly (1):
- DHDDS (dehydrodolichyl diphosphate synthase subunit): involved in, IBA

GO term: polyprenol biosynthetic process
The chemical reactions and pathways resulting in the formation of polyprenols, prenols with more than 4 isoprenoid residues, which may be all-trans, or a mixture of cis and trans.
Identifier: GO:0016094
Synonyms: polyprenol anabolism; polyprenol biosynthesis; polyprenol formation; polyprenol synthesis
Parent terms: is a isoprenoid biosynthetic process; is a polyprenol metabolic process; is a alcohol biosynthetic process
